Organism: Homo sapiens
Source: miEAA, NPInter precursor

microRNAs (13):
hsa-mir-107, hsa-mir-122, hsa-mir-150, hsa-mir-181c, hsa-mir-181d, hsa-mir-216b, hsa-mir-29c, hsa-mir-30c-1, hsa-mir-32, hsa-mir-320a, hsa-mir-6766, hsa-mir-6807, hsa-mir-6838

microRNA set: OAZ1
